Organism: Homo sapiens
Source: ChEA3 tissue library, prostate
Content: genes co-expressed with the factor in samples of this tissue

Co-expressed genes (300):
SERPINA1, CPB2, VTN, HP, PGGHG, FGB, CRP, F9, LBP, ALDOB, HPX, TF, RP11-16E18.1, FGG, ITIH1, APCS, AHSG, RBP4, HAL, CREB3L3, ST18, FGA, TFAP2B, FGL1, SLC26A7,
F2, TM4SF4, ADGRG2, CDH17, TAT, ITIH3, APOH, C9, BPIFA4P, PCK1, SCRT1, APOC3, ITIH2, GC, RP4-608O15.3, APOA2, C8A, BAAT, IGFBP1, ACTL6B, PLG, SDS, FABP1, SLC25A47, SI,
AFM, KNG1, SERPINC1, FABP7, SLCO1B1, WDR97, C3P1, AADAC, SLC22A7, HILPDA, ITIH4, NRBP2, SLC28A1, SNAP25, ARMC3, ANGPTL8, AMBP, ZNF623, APOB, APOA4, SEZ6, STAC2, CCDC74B, MROH1, RP11-5A11.2,
APOC4-APOC2, CFHR2, HAO1, GYS2, KIFC2, CPLX2, ARHGAP39, DNAI1, RP11-404G16.2, RP11-690G19.4, PAH, MUC16, CYP3A4, APOC2, CYP2C8, SCRT2, CDHR3, CYP8B1, RP11-771F20.1, SAA4, PROC, OTC, G6PC1, C4BPA, CNTFR,
TRAM1, TPD52, PRODH2, RP4-799G3.2, ASGR2, SLC2A2, BPIFB2, RP11-5A11.1, KCNH6, VWA3A, APOA5, SERPINA11, PPP1R16A, PKHD1, SERPINA6, RP11-115P21.1, FOXN4, LRRC14, GFUS, RP11-191H23.1, SCGB1D1, PRKCG, SGK2, UGT1A3, UNC13A,
SLCO5A1, RUNDC3A, RP11-316J7.4, SERPINA4, RNF19A, CA9, SYBU, CCDC74A, SORL1, ORM2, ASIC3, SLFN13, ABCB4, CPSF1, GCGR, AGT, E2F5, CACNA1G, COL4A1, LPA, HPD, MTSS1, GDAP1, ARG1, ATP6V1C1,
SCGB1D2, CFHR5, AZIN1, C8B, SERHL2, PRAP1, ZC3H3, AGXT, RIMS2, OTUD6B, KIF12, ZNF707, IGHV3-22, CD300A, C4B, HRG, PARP10, RNF139, FYTTD1P1, RP1, RP11-526I8.2, CTNNA2, TFR2, CH507-152C13.3, DSCAM,
OPLAH, INS-IGF2, WNK4, ODAD1, STAT2, GAPDHP38, SERPINF2, EMC2, WHRN, KRT8P43, GRAPL, CRYAA, SCRIB, ADCK5, COL4A2, HSF1, OSBPL7, AR, BSN, GUCY1B2, RP11-142I2.1, COX6B1P2, CFHR1, NOS1AP, NID1,
CPS1, MOGAT2, STAG3L5P, ZFTRAF1, FTCD, LRRCC1, C4A, PILRB, PPP1R1A, RP11-159H20.3, VEGFA, CIAPIN1P, KRTAP3-3, MTCL3, SCN8A, CCDC102B, KIAA0319, TMEM179, FOXA3, CDK5RAP3, RP11-1094M14.8, MTCO3P24, PALM2AKAP2, GGA3, PDIA2,
MYF6, MAT1A, RP11-411G7.2, C3, F7, CD300LB, CCDC92B, DOCK4, TM4SF5, RP11-647O20.1, CACNB1, LLGL2, CFC1, PRLR, RTP3, SHARPIN, NRBF2P1, CP, DNAI2, LPL, TRAJ30, TMEM94, SLC17A4, MBL2, CADPS,
MAPT, GRAMD4P4, KRT17P8, KCNH4, STAU2, LMNTD2, VGF, MRPS21P7, PPFIA4, ENDOV, RECQL5, DTX1, CHST9, AKR1C4, LYPLA2P3, DNAH2, RP11-123C21.1, TRAJ45, TLE2, ABCC3, ENGASE, SLC29A1, RP11-753B7.2, UNK, SLC43A3,
UBA52P8, LHFPL4, PGS1, VPS28, FER1L4, TTR, STRA6, STOML3, GRAMD4P8, OMP, UNC13D, C6, RP11-356I18.1, PCDHA7, LRG1, PDLIM3, ZMYND19P1, RP11-177N22.2, ACSF2, C16orf54, GMPR, MUC6, VLDLR, GPR173, CLEC18B

Transcription factor: FOXJ1 (forkhead box J1)
